# urate metabolic process

Organism: Bos taurus
Source: Gene Ontology annotations
Aspect: biological process
Evidence codes: IEA electronic annotation

The chemical reactions and pathways involving urate, the anion of uric acid, 2,6,8-trioxypurine, the end product of purine metabolism in certain mammals and the main excretory product in uricotelic animals.

Genes annotated directly: involved in, IEA (6):
- SLC22A11 (solute carrier family 22 member 11)
- ABCG2 (ATP binding cassette subfamily G member 2)
- SLC16A9 (solute carrier family 16 member 9)
- SLC2A9 (solute carrier family 2 member 9)
- SLC17A3 (solute carrier family 17 member 3)
- SLC22A12 (solute carrier family 22 member 12)

Further genes annotated to more specific terms (3):
PRPS1, UOX, URAD

Identifier: GO:0046415
Synonyms: urate metabolism
Parent terms: is a small molecule metabolic process; is a purine-containing compound metabolic process
Child terms with annotated genes: urate catabolic process (2); urate biosynthetic process (1)
